GO term: MyD88-dependent toll-like receptor signaling pathway
Species: Homo sapiens
Database: Gene Ontology annotations
Description: A toll-like receptor signaling pathway in which the MyD88 adaptor molecule mediates transduction of the signal. Toll-like receptors directly bind pattern motifs from a variety of microbial sources to initiate an innate immune response.
Identifier: GO:0002755
Synonyms: MyD88-dependent TLR signaling pathway; MyD88-dependent toll-like receptor signalling pathway
Parent terms: is a toll-like receptor signaling pathway
Aspect: biological process
Evidence codes: IBA biological aspect of ancestor; IDA direct assay; IEA electronic annotation; ISS sequence or structural similarity; NAS non-traceable author statement; TAS traceable author statement

Genes annotated directly (12):
- IRAK3 (interleukin 1 receptor associated kinase 3): involved in, TAS PMID:10383454
- TLR4 (toll like receptor 4): involved in, IDA PMID:20037584; IDA PMID:38670073; ISS (occurs in macrophage; positively regulates leukocyte activation involved in inflammatory response; part of cellular response to low-density lipoprotein particle stimulus); IBA; 1 more
- TLR9 (toll like receptor 9): involved in, IEA
- IRAK4 (interleukin 1 receptor associated kinase 4): involved in, TAS PMID:21269878; NAS PMID:36865541; TAS
- TLR6 (toll like receptor 6): involved in, IDA PMID:20037584; ISS (occurs in macrophage; positively regulates leukocyte activation involved in inflammatory response; part of cellular response to low-density lipoprotein particle stimulus); IEA
- IRAK1 (interleukin 1 receptor associated kinase 1): involved in, TAS PMID:10383454; NAS PMID:36865541; TAS
- MYD88 (MYD88 innate immune signal transduction adaptor): involved in, NAS PMID:36865541; IEA
- HSPD1 (heat shock protein family D (Hsp60) member 1): involved in, IDA PMID:16148103
- REG3G (regenerating family member 3 gamma): involved in, ISS
- IRAK2 (interleukin 1 receptor associated kinase 2): involved in, TAS PMID:10383454; NAS PMID:36865541
- TIRAP (TIR domain containing adaptor protein): involved in, TAS PMID:19509286
- TNIP1 (TNFAIP3 interacting protein 1): involved in, ISS

Genes annotated directly: involved in, TAS (4):
IKBKB, BTK, MAP3K7, TRAF6

Complexes and other annotated entities (2):
- Myddosome core complex: involved in, NAS PMID:36865541
- TLR4-TLR6 toll-like receptor complex: involved in, IDA PMID:20037584
